Organism: Homo sapiens
Source: Enrichr library Rummagene signatures
Set type: gene sets mined from supplementary tables of open-access papers
Resource: https://rummagene.com/

Labelled down (13):
MSH6, FBXW7, CTNNB1, PTEN, EGFR, APC, MET, TP53, PDGFRA, PIK3CA, KRAS, KIT, FGFR2

Gene set: PMC5652665-oncotarget-08-75822-s006.xlsx-S5 DS - VAF-Table S5 Down-sampling VAF
Study: PMC5652665
